Organism: Homo sapiens
Source: Harmonizome dataset MW Enzyme Metabolite Associations
Set type: metabolite
Association: protein-metabolite associations from low-throughput or high-throughput metabolomics studies
Measurement: association by data aggregation

Genes (21):
CYP19A1, UGT2B15, CYP1A1, HSD17B12, UGT2B4, UGT1A6, UGT1A9, UGT2A1, UGT2B7, CYP1B1, HSD17B1, UGT1A7, UGT2B10, UGT1A8, UGT2A2, HSD17B6, UGT1A10, UGT2B28, UGT1A4, UGT2B17, HSD17B7

Gene list: beta-Estradiol
Link: https://www.kegg.jp/entry/C00951
